TIMM44 (Homo sapiens): relations recorded in curated interaction databases

TIMM44 interacts with AARS1 (IntAct/BioGRID) [PMID 30021884]; AARS2 (BioGRID) [PMID 34079125]; AATK (IntAct/BioGRID) [PMID 35384245]; ACAD9 (BioGRID) [PMID 32877691]; ACAT1 (BioGRID) [PMID 22939629]; ACE2 (BioGRID) [PMID 36057605]; AIFM1 (IntAct/BioGRID) [PMID 29568061, 34079125]; ANKRD55 (BioGRID) [PMID 31620119]; ANLN (BioGRID) [PMID 31586073]; ANO7 (BioGRID) [PMID 32176628]; APOO (BioGRID) [PMID 32877691]; APOOL (BioGRID) [PMID 27499296]; ARAF (BIND/IntAct/BioGRID/HPRD) [PMID 10848612, 12620389]; ASS1 (BioGRID) [PMID 35271311]; ATXN1 (HPRD) [PMID 16713569]; AUH (BioGRID) [PMID 32877691]; AURKAIP1 (IntAct/BioGRID) [PMID 29568061]; AXL (IntAct/BioGRID) [PMID 35384245]; BET1 (IntAct/BioGRID) [PMID 29568061]; BIRC3 (BioGRID) [PMID 30948266]; C15orf48 (BioGRID) [PMID 27499296]; C1QBP (BioGRID) [PMID 32877691]; C3orf62 (IntAct) [PMID 35016035]; C8orf82 (BioGRID) [PMID 32877691]; C9orf78 (BioGRID) [PMID 35241646].
TIMM44 interacts with CCDC57 (IntAct/BioGRID) [PMID 32296183]; CCDC90B (BioGRID) [PMID 32877691]; CD81 (IntAct) [PMID 32900848]; CDC34 (BioGRID) [PMID 29564676]; CDV3 (BioGRID) [PMID 22939629]; CFTR (IntAct) [PMID 36012204]; CHCHD1 (BioGRID) [PMID 32877691]; CHCHD10 (BioGRID) [PMID 27499296]; CHCHD2 (BioGRID) [PMID 27499296]; CISD3 (BioGRID) [PMID 27499296]; CLEC16A (BioGRID) [PMID 36538041]; CLPP (BioGRID) [PMID 31056398, 32628020]; CMTM5 (IntAct/BioGRID) [PMID 25416956, 25910212]; COL1A1 (IntAct/BioGRID) [PMID 28514442, 33961781]; COL1A2 (IntAct/BioGRID) [PMID 28514442, 33961781]; COL3A1 (BioGRID) [PMID 33961781]; COQ8A (BioGRID) [PMID 27499296]; COQ8B (BioGRID) [PMID 27499296]; COQ9 (BioGRID) [PMID 27499296]; COX14 (IntAct/BioGRID) [PMID 29568061]; COX15 (BioGRID) [PMID 32877691]; COX4I1 (IntAct/BioGRID) [PMID 29568061, 34079125]; COX8A (BioGRID) [PMID 34079125]; CRYZ (BioGRID) [PMID 32877691]; CS (BioGRID) [PMID 32877691, 34079125].
TIMM44 interacts with CTDP1 (IntAct/BioGRID) [PMID 31240132]; CUL3 (BioGRID) [PMID 35563538]; DDR2 (IntAct/BioGRID) [PMID 35384245]; DDRGK1 (BioGRID) [PMID 32807901]; DDX28 (BioGRID) [PMID 32877691]; DHX30 (BioGRID) [PMID 32877691]; DIABLO (BioGRID) [PMID 31536960]; DNAJA3 (BioGRID) [PMID 33957083]; DNAJB6 (BioGRID) [PMID 33957083]; DNAJC15 (BioGRID) [PMID 33957083]; DNAJC19 (BioGRID) [PMID 33957083]; DNAJC28 (BioGRID) [PMID 33957083]; DR1 (IntAct) [PMID 32814053]; DYNC1I2 (BioGRID) [PMID 28718761]; E2F1 (BIND) [PMID 12808131]; EFHC1 (IntAct/BioGRID) [PMID 30021884]; EFTUD2 (BioGRID) [PMID 28515276]; EGLN3 (BioGRID) [PMID 26972000]; EMC1 (BioGRID) [PMID 27342126]; EP300 (BioGRID) [PMID 33742100]; EXD2 (BioGRID) [PMID 32877691]; EZR (IntAct/BioGRID) [PMID 29568061]; FAM98B (BioGRID) [PMID 35831314]; FASTKD2 (BioGRID) [PMID 32877691]; FASTKD3 (BioGRID) [PMID 32877691].
TIMM44 interacts with FASTKD5 (BioGRID) [PMID 32877691]; FBXO32 (BioGRID) [PMID 33462405]; FBXW7 (BioGRID) [PMID 33658012]; FGFR1 (IntAct/BioGRID) [PMID 35384245]; FGFR3 (IntAct/BioGRID) [PMID 35384245]; FHIP1B (IntAct) [PMID 34882091]; FHIP2B (IntAct) [PMID 34882091]; FLT1 (IntAct/BioGRID) [PMID 35384245]; FLT3 (IntAct/BioGRID) [PMID 35384245]; FLT4 (IntAct/BioGRID) [PMID 35384245]; FZR1 (BioGRID) [PMID 33306668]; GATD3 (BioGRID) [PMID 32877691]; GFM1 (BioGRID) [PMID 32877691]; GFM2 (BioGRID) [PMID 32877691]; GRPEL1 (BioGRID) [PMID 26344197, 35831314]; GRPEL2 (BioGRID) [PMID 35831314]; GRSF1 (BioGRID) [PMID 29395067, 32877691]; GTF2B (IntAct) [PMID 32814053]; GTF3C3 (IntAct) [PMID 32814053]; HDHD5 (BioGRID) [PMID 27499296]; HEATR3 (BioGRID) [PMID 35271311]; HINT2 (BioGRID) [PMID 32877691]; HSCB (BioGRID) [PMID 33957083]; HSPA9 (BioGRID) [PMID 12677068, 26344197, 33957083, 35831314]; HSPD1 (IntAct/BioGRID) [PMID 29568061].
TIMM44 interacts with IDH3G (BioGRID) [PMID 22939629]; IGF1R (IntAct/BioGRID) [PMID 35384245]; IMMP2L (IntAct/BioGRID) [PMID 31617661]; KIF23 (BioGRID) [PMID 31586073]; LMNA (BioGRID) [PMID 32344865]; LMTK3 (IntAct/BioGRID) [PMID 35384245]; LONP1 (BioGRID) [PMID 32877691]; LRPPRC (BioGRID) [PMID 32877691]; LRRK2 (IntAct) [PMID 31046837]; MAIP1 (BioGRID) [PMID 27499296]; MAPT (IntAct) [PMID 35063084]; MAX (BIND) [PMID 12808131]; MCU (BioGRID) [PMID 32877691]; MCUB (BioGRID) [PMID 32877691]; MCUR1 (BioGRID) [PMID 32877691]; MDH2 (BioGRID) [PMID 32877691]; MECOM (BioGRID) [PMID 30462309]; MERTK (IntAct/BioGRID) [PMID 35384245]; METTL15 (BioGRID) [PMID 32877691]; METTL17 (BioGRID) [PMID 32877691]; MGST3 (IntAct) [PMID 29568061]; MRM1 (BioGRID) [PMID 29568061]; MRPL11 (BioGRID) [PMID 32877691]; MRPL53 (BioGRID) [PMID 22939629]; MRPL58 (BioGRID) [PMID 32877691].
TIMM44 interacts with MRPS12 (BioGRID) [PMID 32877691]; MRPS26 (BioGRID) [PMID 32877691]; MRRF (BioGRID) [PMID 32877691]; MTERF3 (BioGRID) [PMID 32877691]; MTFMT (BioGRID) [PMID 32877691]; MTG1 (BioGRID) [PMID 32877691]; MTG2 (BioGRID) [PMID 32877691]; MTIF2 (BioGRID) [PMID 32877691]; MTIF3 (BioGRID) [PMID 32877691]; MTNAP1 (BioGRID) [PMID 32877691]; MTRES1 (BioGRID) [PMID 32877691]; MTRF1 (BioGRID) [PMID 32877691]; MTRF1L (BioGRID) [PMID 32877691]; MTRFR (BioGRID) [PMID 32877691]; MYC (BIND/BioGRID) [PMID 12808131, 29467282]; NDUFA2 (BioGRID) [PMID 22939629]; NDUFA4 (BioGRID) [PMID 27499296]; NDUFA7 (BioGRID) [PMID 22939629]; NDUFS3 (BioGRID) [PMID 27499296]; NGRN (BioGRID) [PMID 32877691]; NIN (BioGRID) [PMID 28718761]; NR2C2 (BioGRID) [PMID 30463901]; NTRK1 (BioGRID) [PMID 25921289]; OAT (BioGRID) [PMID 35831314]; OCIAD1 (BioGRID) [PMID 27499296].
TIMM44 interacts with OPCML (IntAct/BioGRID) [PMID 30021884]; OSMR (IntAct) [PMID 32807793]; OTC (BioGRID) [PMID 32877691]; OTULIN (BioGRID) [PMID 37589075]; PAM16 (BioGRID) [PMID 22031295]; PARL (IntAct/BioGRID) [PMID 31617661]; PDHA1 (BioGRID) [PMID 34079125]; PDK1 (IntAct/BioGRID) [PMID 29568061]; PHGDH (BioGRID) [PMID 35271311]; PIN4 (BioGRID) [PMID 22939629]; PLEKHA4 (BioGRID) [PMID 31091453]; PMPCA (BioGRID) [PMID 32877691]; PMPCB (BioGRID) [PMID 32877691]; PPIB (BioGRID) [PMID 22939629]; PPIF (BioGRID) [PMID 22939629]; PRKCB (IntAct/BioGRID) [PMID 31980649]; PRKN (BioGRID) [PMID 35256949, 35509820]; PRPF6 (BioGRID) [PMID 10848612]; PTBP3 (IntAct) [PMID 22575643]; PTPMT1 (BioGRID) [PMID 27499296]; RAB11A (IntAct/BioGRID) [PMID 29568061]; RAB5A (IntAct/BioGRID) [PMID 31980649]; RAB9A (IntAct/BioGRID) [PMID 29568061]; RAD18 (BioGRID) [PMID 27377895]; RAF1 (BioGRID) [PMID 36244648].
TIMM44 interacts with RBM27 (BioGRID) [PMID 22939629]; RBMS1 (BioGRID) [PMID 22939629]; RHOA (BioGRID) [PMID 31871319]; RHOG (BioGRID) [PMID 31871319]; RMND1 (BioGRID) [PMID 32877691]; RNF26 (BioGRID) [PMID 32614325]; ROS1 (IntAct/BioGRID) [PMID 35384245]; RPUSD3 (BioGRID) [PMID 32877691]; RPUSD4 (BioGRID) [PMID 32877691]; SARNP (BioGRID) [PMID 22939629]; SBDS (BioGRID) [PMID 22939629]; SCO2 (BioGRID) [PMID 22939629]; SCP2 (BioGRID) [PMID 22939629]; SEPTIN9 (BioGRID) [PMID 22939629]; SERPINH1 (BioGRID) [PMID 22939629]; SFT2D2 (IntAct/BioGRID) [PMID 32296183]; SFXN1 (IntAct/BioGRID) [PMID 29568061, 34079125]; SLC25A4 (BioGRID) [PMID 31618756]; SLC25A5 (BioGRID) [PMID 31618756]; SLC25A51 (BioGRID) [PMID 32877691]; SLIRP (BioGRID) [PMID 32877691]; SLX4 (IntAct) [PMID 19596235]; SSBP1 (BioGRID) [PMID 32877691]; STIP1 (BioGRID) [PMID 33239621]; SUGP1 (BioGRID) [PMID 22939629].
TIMM44 interacts with SURF1 (BioGRID) [PMID 32877691]; SYVN1 (BioGRID) [PMID 31056421]; TACO1 (BioGRID) [PMID 32877691]; TAF1 (BIND) [PMID 12808131]; TBC1D32 (BioGRID) [PMID 32060556]; TBRG4 (BioGRID) [PMID 32877691]; TEFM (BioGRID) [PMID 32877691]; TEK (IntAct/BioGRID) [PMID 35384245]; TES (BioGRID) [PMID 28378594]; TFAM (BioGRID) [PMID 32877691]; TGOLN2 (IntAct/BioGRID) [PMID 29568061]; THY1 (BioGRID) [PMID 22939629]; TIMM17A (BioGRID/HPRD) [PMID 10393182, 20053669]; TIMM23 (HPRD) [PMID 10393182]; TMEM70 (BioGRID) [PMID 32877691]; TPM2 (IntAct/BioGRID) [PMID 28514442]; TRAP1 (BioGRID) [PMID 34079125]; TRIM14 (BioGRID) [PMID 29053956]; TRIM28 (BioGRID) [PMID 29955894]; TRIM67 (BioGRID) [PMID 36215168]; TRMT61B (IntAct/BioGRID) [PMID 29568061]; TRUB2 (BioGRID) [PMID 32877691]; TSFM (BioGRID) [PMID 32877691]; TUBA1A (IntAct/BioGRID) [PMID 29568061]; TUFM (BioGRID) [PMID 32877691].
TIMM44 interacts with UBA1 (BioGRID) [PMID 31536960]; UBASH3A (IntAct/BioGRID) [PMID 32296183]; UBQLN2 (BioGRID) [PMID 30442662, 33891006]; UFL1 (BioGRID) [PMID 32807901]; UNC93B1 (IntAct/BioGRID) [PMID 30833792]; VCP (BioGRID) [PMID 23443559]; VIRMA (BioGRID) [PMID 29507755]; VWA8 (BioGRID) [PMID 32877691]; WDR5 (BioGRID) [PMID 33022573]; YWHAE (BioGRID) [PMID 31536960]; ZNF746 (BioGRID) [PMID 25315684]; ZRANB1 (BioGRID) [PMID 35944360].
TIMM44 is in a complex with DNAJC15 (IntAct) [PMID 10339406, 14681455, 32074073]; DNAJC19 (IntAct) [PMID 10339406, 14681455, 32074073]; GRPEL1 (IntAct/CORUM) [PMID 10339406, 14681455, 28848044, 32074073]; GRPEL2 (IntAct/CORUM) [PMID 10339406, 14681455, 28848044, 32074073]; HSPA9 (IntAct/CORUM) [PMID 10339406, 14681455, 28848044, 32074073]; PAM16 (IntAct) [PMID 10339406, 14681455, 32074073]; ROMO1 (IntAct) [PMID 10339406, 14681455, 32074073]; TIMM17A (IntAct/CORUM) [PMID 10339406, 14681455, 32074073]; TIMM17B (IntAct/CORUM) [PMID 10339406, 14681455, 32074073]; TIMM21 (IntAct) [PMID 10339406, 14681455, 32074073]; TIMM23 (IntAct/CORUM) [PMID 10339406, 14681455, 32074073]; TIMM50 (IntAct) [PMID 10339406, 14681455, 32074073].